Hyperphosphatasemia with bone disease
Homo sapiens, DisGeNET, all sources

UMLS: C0268414
Class: Disease or Syndrome

Score 0.3 or more (2):
TNFRSF11B TNFRSF11A

Score below 0.1, mostly text-mined (6):
- TNFSF11 (TNF superfamily member 11)
- BTF3P11 (basic transcription factor 3 pseudogene 11)
- AGTR1 (angiotensin II receptor type 1)
- CALCA (calcitonin related polypeptide alpha)
- PIGV (phosphatidylinositol glycan anchor biosynthesis class V)
- DCSTAMP (dendrocyte expressed seven transmembrane protein)
